Organism: Homo sapiens
Source: DSigDB
Evidence: Therapeutic Target Database

Inhibitor (4):
CACNA2D2, CACNA2D3, CACNG1, CACNA2D1

Compound: CHEMBL167003
